type 1 cannabinoid receptor binding
Canis lupus familiaris, Gene Ontology annotations

Binding to a type 1 cannabinoid receptor.

Identifier: GO:0031718
Parent terms: is a cannabinoid receptor binding
Aspect: molecular function
Evidence codes: IBA biological aspect of ancestor; IEA electronic annotation

Genes annotated directly (1):
- CNRIP1 (cannabinoid receptor interacting protein 1): enables, IBA; IEA
